# food allergy

Organism: Homo sapiens
Source: Alliance of Genome Resources disease annotations
Evidence codes: IAGP association of genotype and phenotype; IEA electronic annotation; IEP expression pattern

A hypersensitivity reaction type I disease that is an abnormal response to a food, triggered by the body's immune system.

Associated genes (3):
- FLG (filaggrin): implicated, IAGP PMID:38564302
- MADCAM1 (mucosal vascular addressin cell adhesion molecule 1): implicated via orthology, IEA based on Madcam1 (Rno)
- IL5 (interleukin 5): marker, IEP PMID:22077487

Further genes annotated to more specific terms (1):
- IL13 (interleukin 13)

Identifier: DOID:3044
Synonyms: food allergies; food hypersensitivity
Parent terms: is a gastrointestinal allergy; is a Immediate Hypersensitivity
Child terms with annotated genes: fruit allergy (1); milk allergy (1); egg allergy (1)
